Gene set: timm8a
Species: Homo sapiens
Database: Harmonizome dataset GeneRIF Biological Term Annotations
Description: translocase of inner mitochondrial membrane 8 homolog A (yeast). This translocase is involved in the import and insertion of hydrophobic membrane proteins from the cytoplasm into the mitochondrial inner membrane. The gene is mutated in Mohr-Tranebjaerg syndrome/Deafness Dystonia Syndrome (MTS/DDS) and it is postulated that MTS/DDS is a mitochondrial disease caused by a defective mitochondrial protein import system. Defects in this gene also cause Jensen syndrome; an X-linked disease with opticoacoustic nerve atrophy and muscle weakness. This protein, along with TIMM13, forms a 70 kDa heterohexamer. Alternative splicing results in multiple transcript variants encoding distinct isoforms.[provided by RefSeq, Mar 2009] (NCBI Entrez Gene Database, 1678)
Set type: biological term
Association: gene-biological term associations from literature-supported statements describing functions of genes
Measurement: association by literature curation

Genes (2):
- STAM (signal transducing adaptor molecule)
- TIMM8A (translocase of inner mitochondrial membrane 8A)
